Organism: Homo sapiens
Source: miEAA, GO Annotations indirect mature

microRNAs (18):
hsa-miR-301a-5p, hsa-miR-410-3p, hsa-miR-5011-5p, hsa-miR-4329, hsa-miR-6768-3p, hsa-miR-146a-3p, hsa-miR-4693-3p, hsa-miR-3921, hsa-miR-190a-3p, hsa-miR-4251, hsa-miR-301b-5p, hsa-miR-3191-5p, hsa-miR-4653-5p, hsa-miR-5571-5p, hsa-miR-4484, hsa-miR-548an, hsa-miR-3163, hsa-miR-6761-5p

microRNA set: methylthioribulose 1-phosphate dehydratase activity (GO:0046570)
